Gene list: TORC1 signaling (GO:0038202)
Species: Drosophila melanogaster
Database: FlyEnrichr library GO Biological Process 2018
Set type: genes annotated to a Gene Ontology biological process

Genes (16):
drk, gig, Lnk, Nprl2, Nprl3, PRAS40, Pvr, PVRAP, raptor, Ras85D, REPTOR, REPTOR-BP, Shc, Socs16D, mTor, Tsc1
